Compound: TRIFLUOPERAZINE
Species: Homo sapiens
Database: Probes & Drugs

Targets (92):
- HTR2A (5-hydroxytryptamine receptor 2A): antagonist; biochemical pActivity 7.9; cellular pActivity 6.11; drug target
- LMNA (lamin A/C): biochemical pActivity 4.8
- ALOX15 (arachidonate 15-lipoxygenase): biochemical pActivity 4.7
- MAPT (microtubule associated protein tau): biochemical pActivity 4.72
- CHRM2 (cholinergic receptor muscarinic 2): biochemical pActivity 6.18
- SLC6A2 (solute carrier family 6 member 2): biochemical pActivity 5.02
- CYP3A4 (cytochrome P450 family 3 subfamily A member 4): biochemical pActivity 4.8
- DRD1 (dopamine receptor D1): biochemical pActivity 6.89; cellular pActivity 6.35
- LEF: biochemical pActivity 4.8
- MC3R (melanocortin 3 receptor): biochemical pActivity 4.92
- SLC6A3 (solute carrier family 6 member 3): biochemical pActivity 4.9
- MAPK1 (mitogen-activated protein kinase 1): biochemical pActivity 4.55
- HTT (huntingtin): biochemical pActivity 4.65
- ADRA2C (adrenoceptor alpha 2C): biochemical pActivity 5.7
- NFO: biochemical pActivity 4.4
- DRD4 (dopamine receptor D4): antagonist; biochemical pActivity 7.36
- KCNH6 (potassium voltage-gated channel subfamily H member 6): biochemical pActivity 6.3
- SIGMAR1 (sigma receptor chaperone 1): biochemical pActivity 7.82
- SCN1A (sodium voltage-gated channel alpha subunit 1): biochemical pActivity 5.3
- RAD52 (RAD52 DNA repair protein): biochemical pActivity 4.77
- CHRM1 (cholinergic receptor muscarinic 1): biochemical pActivity 5.05
- OPRK1 (opioid receptor kappa 1): biochemical pActivity 5.23
- GUSB (glucuronidase beta): biochemical pActivity 5.11
- HRH2 (histamine receptor H2): biochemical pActivity 6.33
- PDR5: biochemical pActivity 5.85
- DRD3 (dopamine receptor D3): biochemical pActivity 7.69
- ATP2A1 (ATPase sarcoplasmic/endoplasmic reticulum Ca2+ transporting 1): biochemical pActivity 4.35
- CALY (calcyon neuron specific vesicular protein): antagonist
- KDM4E (lysine demethylase 4E): biochemical pActivity 4.6
- CHRM3 (cholinergic receptor muscarinic 3): biochemical pActivity 5.11
- USP1 (ubiquitin specific peptidase 1): biochemical pActivity 5.1
- S100A4 (S100 calcium binding protein A4): inhibitor
- HRH1 (histamine receptor H1): antagonist; biochemical pActivity 7.2; cellular pActivity 5.72
- ADRA1A (adrenoceptor alpha 1A): antagonist; biochemical pActivity 7.26; cellular pActivity 5.68
- CALM1 (calmodulin 1): inhibitor; biochemical pActivity 6.0
- PDE4D (phosphodiesterase 4D): biochemical pActivity 4.82
- ROS1 (ROS proto-oncogene 1, receptor tyrosine kinase): biochemical pActivity 6.0
- MTOR (mechanistic target of rapamycin kinase): cellular pActivity 4.8
- ALB (albumin): biochemical pActivity 4.85
- MC4R (melanocortin 4 receptor): biochemical pActivity 5.05
- CALM3 (calmodulin 3): inhibitor
- MLNR (motilin receptor): biochemical pActivity 5.09
- KRAS (KRas proto-oncogene, GTPase): biochemical pActivity 6.16
- TSHR (thyroid stimulating hormone receptor): biochemical pActivity 4.5
- DRD2 (dopamine receptor D2): antagonist; biochemical pActivity 8.96
- KCNH2 (potassium voltage-gated channel subfamily H member 2): biochemical pActivity 6.13; cellular pActivity 5.25
- SLC6A4 (solute carrier family 6 member 4): biochemical pActivity 5.37
- GMNN (geminin DNA replication inhibitor): biochemical pActivity 4.7
- MEN1 (menin 1): biochemical pActivity 5.15
- ADRA1D (adrenoceptor alpha 1D): biochemical pActivity 7.0
- THPO (thrombopoietin): biochemical pActivity 4.8
- TP53 (tumor protein p53): biochemical pActivity 4.8
- GHSR (growth hormone secretagogue receptor): biochemical pActivity 4.63
- POLB (DNA polymerase beta): biochemical pActivity 5.35
- ADRA1B (adrenoceptor alpha 1B): biochemical pActivity 7.0
- FPR2 (formyl peptide receptor 2): biochemical pActivity 5.96
- HTR3A (5-hydroxytryptamine receptor 3A): biochemical pActivity 4.77
- WDR48 (WD repeat domain 48): biochemical pActivity 5.1
- NPY1R (neuropeptide Y receptor Y1): biochemical pActivity 4.71
- HTR7 (5-hydroxytryptamine receptor 7): biochemical pActivity 6.54
- PMP22 (peripheral myelin protein 22): biochemical pActivity 4.62
- ABCB1 (ATP binding cassette subfamily B member 1): biochemical pActivity 5.19; cellular pActivity 5.14
- HTR2C (5-hydroxytryptamine receptor 2C): antagonist; biochemical pActivity 6.4
- NFKB1 (nuclear factor kappa B subunit 1): biochemical pActivity 4.95
- CALM: biochemical pActivity 5.38
- FFP: biochemical pActivity 4.55
- ADRA2A (adrenoceptor alpha 2A): biochemical pActivity 5.49; cellular pActivity 4.82
- EBP (EBP cholestenol delta-isomerase): biochemical pActivity 8.1
- ADORA3 (adenosine A3 receptor): biochemical pActivity 4.52
- HRH3 (histamine receptor H3): biochemical pActivity 4.98
- PRKDC (protein kinase, DNA-activated, catalytic subunit): cellular pActivity 4.0
- NPSR1 (neuropeptide S receptor 1): biochemical pActivity 4.75
- TNNC1 (troponin C1, slow skeletal and cardiac type): allosteric modulator
- CALM2 (calmodulin 2): inhibitor
- HSD17B10 (hydroxysteroid 17-beta dehydrogenase 10): biochemical pActivity 6.7
- CYP2D6 (cytochrome P450 family 2 subfamily D member 6 (gene/pseudogene)): biochemical pActivity 6.0
- CYP1A2 (cytochrome P450 family 1 subfamily A member 2): biochemical pActivity 6.1
- LYZ1: biochemical pActivity 5.05
- ADRA2B (adrenoceptor alpha 2B): biochemical pActivity 6.01
- HTR6 (5-hydroxytryptamine receptor 6): biochemical pActivity 6.85
- HTR2B (5-hydroxytryptamine receptor 2B): biochemical pActivity 7.07; cellular pActivity 5.73
- ALDH1A1 (aldehyde dehydrogenase 1 family member A1): biochemical pActivity 4.4
- ESR1 (estrogen receptor 1): biochemical pActivity 5.46
- KMT2A (lysine methyltransferase 2A): biochemical pActivity 5.15
- TPR (translocated promoter region, nuclear basket protein): biochemical pActivity 4.39
- AVPR2 (arginine vasopressin receptor 2): biochemical pActivity 4.74
- HTR1A (5-hydroxytryptamine receptor 1A): biochemical pActivity 4.72; cellular pActivity 5.16
- SCN3A (sodium voltage-gated channel alpha subunit 3): biochemical pActivity 5.3
- RORC (RAR related orphan receptor C): biochemical pActivity 4.78
- SCN2A (sodium voltage-gated channel alpha subunit 2): biochemical pActivity 5.3
- EBPL (EBP like): biochemical pActivity 8.41
- CYP2C19 (cytochrome P450 family 2 subfamily C member 19): biochemical pActivity 5.1
